Organism: Homo sapiens
Source: DisGeNET, all sources
Class: Neoplastic Process

Score 0.1 to 0.3 (6):
- AR (androgen receptor)
- BRCA1 (BRCA1 DNA repair associated)
- BRCA2 (BRCA2 DNA repair associated)
- ERBB2 (erb-b2 receptor tyrosine kinase 2)
- ESR1 (estrogen receptor 1)
- CHEK2 (checkpoint kinase 2)

Score below 0.1, mostly text-mined (69):
PGR, PALB2, TP53, CYP19A1, FGFR2, CCND1, CYP17A1, EGFR, PIK3CA, CHEK1, CCN2, GATA3, RAD51B, SULT1A1, TAFAZZIN, YAP1, SMUG1, TOX3, BRCA3, NAT1, AIC, ATM, ATR, AXL, BCS1L,
CA9, CA12, CD68, CDKN1B, COX11, CYP1B1, CYP2D6, DACH1, EIF4E, EIF5, FOXM1, GSTP1, H2AX, HFE, HIF1A, IGF1, LMNA, MARCKS, MEN1, MMP9, MYC, PIK3CB, PIK3CD, PIK3CG, PTEN,
RNF4, SIX1, SOD2, THY1, VDR, TMSB4Y, CD274, FANCL, EMSY, MIB1, FANCM, GGCT, BRIP1, ZNF469, ANKRD30A, LYPD4, MIR145, MIR493, MIR497

Disease: Malignant neoplasm of male breast
UMLS: C0242787
